Organism: Homo sapiens
Source: Enrichr library lncHUB lncRNA Co-Expression
Set type: genes whose expression correlates most with the named gene across public RNA-seq samples
Resource: https://amp.pharm.mssm.edu/lnchub/

Genes (100):
C6orf136, KLHDC8B, CYP21A2, RUNDC3B, NAPA, NDUFC1, AMHR2, FDXR, FN3K, CYB5B, CSDC2, AGFG2, ACSL4, SMIM10L2B, DAND5, DBP, NR0B2, PRDX3, NPTX2, GNPTG, CACNA1H, MID1IP1, MTRNR2L5, TMEM52, SERPINA5,
NFS1, GRPEL1, DECR1, TSPAN12, PWWP2B, FLYWCH2, MTRNR2L12, COX18, STAR, CYP11B1, TAFA4, MTRNR2L10, AKR1B1, REEP6, SAT2, HDHD3, GSTT2B, ZNF275, PRKACA, RARRES2, ETFB, SSTR5, AS3MT, TMEM86B, ATP2B3,
UBE2B, MAP3K15, MGARP, PELO, TBX3, MCRIP2, TM7SF2, CLRN1, KCNA4, SMIM10L2A, ASH2L, ING2, OTOL1, ELP1, EDA, RGN, FAM43B, CYP11A1, NR0B1, SLC22A9, SPMIP5, GSTT2, NR5A1, C1QTNF8, SLC8B1,
MAMSTR, LONP1, FDX1, TMEM120A, PHETA1, SLC41A3, TWIST1, JAZF1, ITIH2, PLBD2, MTRNR2L13, BORCS7-ASMT, CMKLR2, GOT2, PTPRH, NDUFS7, CYP11B2, COQ10A, WHRN, TMEM143, GSTA3, MSMO1, HSPA9, CTSA, DNAI3

Set: SSTR5-AS1
